# spina bifida

Organism: Xenopus tropicalis
Source: Alliance of Genome Resources disease annotations
Evidence codes: IEA electronic annotation

A neural tube defect that is characterized by incomplete closing of the spine and membranes around the spinal cord during early development.

Associated genes (15):
- actl6a (actin like 6A): marker via orthology, IEA based on Actl6a (Rno)
- actl6b (actin like 6B): marker via orthology, IEA based on Actl6b (Rno)
- apex1 (APEX nuclease (multifunctional DNA repair enzyme) 1): implicated via orthology, IEA based on APEX1 (Hsa)
- gli1 (GLI family zinc finger 1): marker via orthology, IEA based on GLI1 (Hsa)
- gli2 (GLI family zinc finger 2): implicated via orthology, IEA based on GLI2 (Hsa)
- LOC100492768 (peptidyl-prolyl cis-trans isomerase FKBP8): implicated via orthology, IEA based on Fkbp8 (Mmu)
- mthfd1 (methylenetetrahydrofolate dehydrogenase (NADP+ dependent) 1, methenyltetrahydrofolate cyclohydrolase, formyltetrahydrofolate synthetase): implicated via orthology, IEA based on MTHFD1 (Hsa)
- mthfr (methylenetetrahydrofolate reductase (NAD(P)H)): implicated via orthology, IEA based on MTHFR (Hsa)
- mtr (5-methyltetrahydrofolate-homocysteine methyltransferase): implicated via orthology, IEA based on MTR (Hsa)
- mtrr (5-methyltetrahydrofolate-homocysteine methyltransferase reductase): implicated via orthology, IEA based on MTRR (Hsa)
- ptch1 (patched 1): marker via orthology, IEA based on PTCH1 (Hsa)
- rnf2 (ring finger protein 2): marker via orthology, IEA based on Rnf2 (Rno)
- runx1 (RUNX family transcription factor 1): implicated via orthology, IEA based on Runx1 (Rno)
- suz12 (SUZ12, polycomb repressive complex 2 subunit): marker via orthology, IEA based on Suz12 (Rno)
- zic3 (Zic family member 3): implicated via orthology, IEA based on zic3 (Dre)

Further genes annotated to more specific terms (4):
notch3 slc2a1 tmem67 zbtb16

Identifier: DOID:0080016
Synonyms: cleft spine; open spine; rachischises; rachischisis; schistorrhachis; Spina Bifidas
Parent terms: is a neural tube defect
Child terms with annotated genes: myelomeningocele (1); meningocele (3)
